Abnormality Of The Thorax
Homo sapiens, Harmonizome dataset DisGeNET Gene-Disease Associations

Any abnormality of the thorax (the region of the body formed by the sternum, the thoracic vertebrae and the ribs). (Human Phenotype Ontology, HP_0000765)

Link: https://www.disgenet.org/browser/0/1/0/C4021797
Set type: disease
Association: gene-disease associations curated from genetic association studies
Measurement: genetic association by data aggregation from genome-wide association and other genetic association studies

Genes (40):
ERCC2 SFRP4 GNPTAB COL1A2 ABCC6 KLHL41 RIT1 SLC17A5 WRN HBB RREB1 KCTD1 KIF1B UFD1 GJA1 SIN3A NOTCH3 CYP21A2 TBX1 COL1A1 NEB PDGFRB GLE1 HIRA MMP2
PTPN11 ACTA1 ENPP1 MAP2K2 GP1BB NF1 ARVCF KLHL40 TPM3 CTSK VDR COMT EBP SEC24C JMJD1C
